photoreceptor disc membrane
Mus musculus, miEAA, miRPathDB GO Cellular component mature

microRNAs (12):
mmu-miR-7650-3p, mmu-miR-301a-3p, mmu-miR-499-5p, mmu-miR-34b-3p, mmu-miR-466f-5p, mmu-miR-130a-3p, mmu-miR-3079-5p, mmu-miR-1191b-3p, mmu-miR-208a-3p, mmu-miR-208b-3p, mmu-miR-1224-5p, mmu-miR-130b-3p
